Organism: Drosophila melanogaster
Source: Alliance of Genome Resources disease annotations
Evidence codes: IEA electronic annotation

Associated genes (1):
- Rtel1 (Regulator of telomere elongation helicase 1): implicated via orthology, IEA based on RTEL1 (Hsa)

Disease: mixed glioma
Identifier: DOID:5076
Synonyms: mixed gliomas; mixed neuroglial tumor
Parent terms: is a high grade glioma
